# sensory perception

Organism: Homo sapiens
Source: Harmonizome dataset GO Biological Process Annotations 2023
Set type: biological process
Association: gene-biological process associations from curated gene annotations
Measurement: association by literature curation

The series of events required for an organism to receive a sensory stimulus, convert it to a molecular signal, and recognize and characterize the signal. This is a neurological process. (Gene Ontology, GO_0007600)

Genes (52):
PNOC, PDYN, PCDH15, CLRN1, USH2A, NIPSNAP1, CCL2, MME, CHRNA7, OPRK1, P2RX4, PTGES, PROK2, CHRNA4, OPRM1, OR1E2, KCNK4, UGT2A1, P2RX7, KCNA2, OR3A2, NMB, TAAR3P, USH1C, OR1D5,
RETREG1, PRDM12, CCR2, OBP2A, C5AR1, NTSR2, USH1G, PENK, TTC8, ADGRV1, CDH23, ALOXE3, MRGPRX2, SCN9A, TRPV2, CHRNB2, MYO7A, WHRN, BBS4, GNAS, SCN10A, ADORA2A, OR10J1, TRPA1, TMEM150C,
ASIC3, OPRL1

Link: http://amigo.geneontology.org/amigo/term/GO_0007600
